Organism: Mus musculus
Source: MSigDB 2026.2.Mm, GO biological process

Members (8):
- Aldob (aldolase B, fructose-bisphosphate)
- Atp6v1b1 (ATPase, H+ transporting, lysosomal V1 subunit B1)
- Ccdc115
- Dmxl1 (Dmx-like 1)
- Dmxl2 (Dmx-like 2)
- Tm9sf4 (transmembrane 9 superfamily member 4)
- Tmem199
- Vma21 (VMA21 vacuolar H+-ATPase homolog (S. cerevisiae))

Gene list: GOBP_VACUOLAR_PROTON_TRANSPORTING_V_TYPE_ATPASE_COMPLEX_ASSEMBLY
vacuolar proton-transporting V-type ATPase complex assembly
Exact source: GO:0070072
